# E2F4 (E2F transcription factor 4)

Organism: Homo sapiens
Source: ChEA3 tissue library, lymphatic
Content: genes co-expressed with the factor in samples of this tissue

Co-expressed genes (300):
CST13P AC010547.9 XX-FW81066F1.2 RPS21P4 ALX3 C16orf82 STRIP1 TUBA3C RP11-402G3.3 CXorf51B RP11-382B18.5 GPR79P CATSPERZ AC004381.8 HCG27 RP5-937E21.8 RP11-505K9.4 DEFB109D RNY4P13 PFN1P3 HSFY2 RP13-33H18.1 AF011889.5 GLUD1P2 PDZK1P1
AC009120.3 H2BC1 TRGV1 RP11-262H14.11 GS1-259H13.13 MRPL35P3 TPTE INHCAP CTD-2666L21.1 RP11-141C7.2 VPS11 NUPR2 RP11-23J9.6 PPP1R2P1 TSSK1B CCDC196 AC005779.2 SMURF2P1 ABHD16A TRPC5OS RP11-407P15.1 RP11-756A22.7 RP11-50E11.2 ZBTB45P1 RP11-1223D19.1
RP11-763B22.3 RP11-402G3.5 ADAM7 SUGT1P1 CD99P1 RP11-690I21.3 POLDIP2 SCAMP1 RP11-574E24.3 AC016582.2 PPP1R2B AC096579.13 RP11-84A14.6 RP11-111F5.5 BMS1P4 ANKRD20A5P PPP1R2 RP11-55J15.2 HCG22 RP11-108M9.5 XXBAC-BPG32J3.20 PKD1L3 RP11-392E22.5 RP11-795F19.5 CSPG4P11
PFN1P6 RP11-123K3.4 PSPC1P1 OR5BK1P RP11-23J9.7 ANKRD18CP ZNF518A RP11-343C2.7 PFN1P4 CSPG4P5 CCDC180 RNASE11 LINC00674 AC007875.2 RP1-172N19.1 SPNS1 SMIM2 RP11-453E17.3 RBBP4P2 RPL23AP87 CCDC150P1 RP11-322N21.2 OR7E47P LRRC7 RP3-511B24.5
RP11-104G3.2 ALG1L2 ZFP90 CTD-2547E10.6 RP11-303G3.6 ARMH4 AC000095.12 PCBP2 PGBD4P3 CSPG4P10 AC213203.1 BMS1P3 SERGEF RFX4 NKX6-2 SULT1A2 BMS1P7 RP11-128B16.5 GFOD3P LA16C-306E5.2 CTD-2313N18.7 DEFB109B RP11-403I13.9 RP4-614O4.11 RP11-295P9.13
RP3-465N24.5 ATE1OSP ESRRAP2 GNRHR ULK4P2 RP11-6B6.3 PDPK2P INCA1 RP11-69H7.2 ADRB3 OR2C3 RP11-343C2.9 FIGNL2 TRIM26BP RP11-458D21.5 AC093642.5 RP11-43F13.1 RP11-403I13.4 NBPF5P AC010980.2 PDPR CAPN3 LRRC37BP1 ENPP7P1 RP1-302G2.5
CCDC192 RP11-6L6.2 WASHC2EP GCSHP3 MIPEPP3 FAM236A CTB-161M19.2 RPL23AP53 NBPF1 RP11-73B2.6 POLR1HASP TUBA3E SEC22B CDIPTOSP SRP54-AS1 NR2E3 RP3-461F17.3 PRM2 DCP1A RP11-885B4.2 MATN1 RPL23AP34 RP11-249L12.1 FAM238A ADAM20P1
PAIP2 POM121L9P CASP8AP2 RP11-27I1.4 RP11-369J21.13 TDH RP1-37E16.12 GAPDHS PLA2G15 TAS2R1 ST3GAL1P1 SYNJ2BP-COX16 FUT4 TMEM191A NOL12 SULT1A3 TBC1D14 RAB28P5 FAM187A RP13-210D15.9 BRD3OS AC023908.1 CFAP99 PARGP1 R3HDM2
WASHC2FP NPPA SEPTIN14P19 AC007272.3 GPR162 HMGB3P20 AC068279.3 CT83 ZNF705EP RP11-495P10.10 CCDC200 CCDC179 ERVMER34-1 MRPS31P4 CEP164P1 CH17-478G19.2 KCNJ13 RP11-145E5.5 NKAPP1 RASA4DP CDK3 BBOF1 TRGV2 PTCHD3P1 GS1-600G8.4
BMS1 C6orf47 RP1-283E3.4 FER1L5 THTPA NEURL4 PDPK1 MDP1 RP11-236F9.2 MRPL46 RP4-777O23.3 PDXDC1 RP11-113D6.10 SLC30A5 ZBTB45 EIF4ENIF1 TMEM265 CYP4F25P RP11-697N18.3 PARG TMEM102 RP11-1223D19.2 ERICH6 ZBED1 SUGT1
CCDC197 SDHAP1 PFN1P8 SUGT1P3 AC025263.3 TSTD3P DCAF8L2 OVCA2 SPEM1 RP13-512J5.1 RP11-894J14.5 SLC71A3P CSNK1G1 AC092651.1 ZDHHC4 AGAP10P PARP4P3 SMIM10L2B PINK1 AC130709.1 MRPS31P5 RP11-475I24.9 CR848007.2 RIOX1 BMS1P2
AC092835.2 RP11-307F22.2 MICE ZNF550 ZNRF2P2 ZCCHC18 RP11-611O2.3 ATG101 C11orf97 H3P4 GOLGA8M BEND3P3 RP11-206L10.8 ZNF705A WEE2 RP11-113C12.4 RPL23AP1 TMC3 FAM182B RP11-266K4.1 CWC15 RAB3A TTC36 RP11-15H20.8 MGAT2
